Organism: Homo sapiens
Source: Harmonizome
Disease- or phenotype-causing gene mutations for heritable human diseases or phenotypes curated from biomedical publications

## cortical dysplasia, complex, with other brain malformations 6
Genes: TUBB

## short-rib thoracic dysplasia 6 with or without polydactyly
Genes: NEK1

## hydrocephalus with hirschsprung disease
Genes: L1CAM

## muscular dystrophy-dystroglycanopathy (congenital with brain and eye anomalies), type a, 10
Genes: RXYLT1

## {leukemia, acute lymphoblastic, susceptibility to, 3}
Genes: PAX5

## {glomerulosclerosis, focal segmental, 4, susceptibility to}
Genes: APOL1

## creatinine clearance qtl
Genes: CRCL

## congenital disorder of glycosylation, type ih
Genes: ALG8

## immunodeficiency 36
Genes: PIK3R1

## renal cell carcinoma, papillary
Genes: PRCC

## myopathy, early-onset, with fatal cardiomyopathy
Genes: TTN

## amyloidosis, familial visceral
Genes: FGA

## thyroid hormone resistance, autosomal recessive
Genes: THRB

## {autism susceptibility 3}
Genes: AUTS3

## deafness, autosomal dominant 28
Genes: GRHL2

## immunodeficiency, common variable, 8, with autoimmunity
Genes: LRBA

## {vitamin b12 plasma level qtl1}
Genes: FUT2

## {psoriasis 15, pustular, susceptibility to}
Genes: AP1S3

## cerebrovascular disease, occlusive
Genes: SERPINA3

## {diabetes mellitus, insulin-dependent, 24}
Genes: IDDM24

## deafness, autosomal recessive 16
Genes: STRC

## combined oxidative phosphorylation deficiency 10
Genes: MTO1

## acrodysostosis 2, with or without hormone resistance
Genes: PDE4D

## rippling muscle disease-1
Genes: RMD1

## multiple joint dislocations, short stature, craniofacial dysmorphism, and congenital heart defects
Genes: B3GAT3

## orofacial cleft 5
Genes: MSX1

## alpha-thalassemia/mental retardation syndrome
Genes: ATRX

## pigmented nodular adrenocortical disease, primary, 3
Genes: PDE8B

## lymphoma/leukemia, b-cell, variant
Genes: KDSR

## {long qt syndrome, acquired, reduced susceptibility to}
Genes: ALG10


Collection: OMIM Gene-Disease Associations
